GO Biological Process Annotations 2025
Organism: Homo sapiens
Source: Harmonizome
curated annotations of genes with biological processes

C5AR2, DPP4, SLIT2, TNFAIP6 (negative regulation of granulocyte chemotaxis; Any process that decreases the rate, frequency or extent of granulocyte chemotaxis. Granulocyte chemotaxis is the movement of a granulocyte in response to an external stimulus. (Gene Ontology, GO_0071623))
TIRAP (regulation of interleukin-15 production; Any process that modulates the frequency, rate, or extent of interleukin-15 production. (Gene Ontology, GO_0032658))
SLC1A4 (threonine transport; The directed movement of threonine, (2R*,3S*)-2-amino-3-hydroxybutanoic acid, into, out of or within a cell, or between cells, by means of some agent such as a transporter or pore. (Gene Ontology, GO_0015826))
GTF2B (DNA-templated transcriptional start site selection)
CXCL12, CXCR4, ENTREP1, TREM2, WBP1L (CXCL12-activated CXCR4 signaling pathway)
ANO6, PLSCR4 (calcium activated phosphatidylcholine scrambling; The movement of a population of phosphatidylcholine molecules from one leaflet of the plasma membrane bilayer to the opposite leaflet as a result of a calcium stimulus. (Gene Ontology, GO_0061590))
DHDH (D-xylose metabolic process; The chemical reactions and pathways involving D-xylose, a naturally occurring plant polysaccharide. (Gene Ontology, GO_0042732))
SLC31A1 (plasma membrane copper ion transport; The directed movement of copper ions across the plasma membrane. (Gene Ontology, GO_0015679))
ATXN3 (protein localization to cytosolic proteasome complex)
AVPR1B, CD244, PLEK, PTH1R, PTRH2, SNCA (regulation of inositol phosphate biosynthetic process; Any process that modulates the rate, frequency or extent of inositol phosphate biosynthesis. Inositol phosphate biosynthetic processes are the chemical reactions and pathways resulting in the formation of an inositol phosphate, 1,2,3,4,5,6-cyclohexanehexol, with one or more phosphate groups attached. (Gene Ontology, GO_0010919))
SLC25A28, SLC25A37 (iron import into the mitochondrion)
SLC35B4 (UDP-xylose transmembrane transport)
SLC25A39 (glutathione import into mitochondrion)
ST3GAL1, ST3GAL2, ST3GAL4, ST6GALNAC2 (protein sialylation)
AZU1, TNF (regulation of fractalkine production; Any process that modulates the frequency, rate, or extent of fractalkine production. (Gene Ontology, GO_0032644))
ENPP7, PLA2G6, PRKCD, SIRT3, SPHK2 (positive regulation of ceramide biosynthetic process; Any process that activates or increases the frequency, rate or extent of ceramide biosynthetic process. (Gene Ontology, GO_2000304))
GATA3, GDNF, SIX1, SIX4 (regulation of ureteric bud formation; Any process that modulates the developmental process pertaining to the initial formation of the ureteric bud from the Wolffian duct. (Gene Ontology, GO_0072106))
C17orf75, FAM91A1, TBC1D23, TRIP11, WDR11 (vesicle tethering to Golgi)
TNF (regulation of interleukin-33 production)
NKD1, PPP2R3A (regulation of cell migration involved in somitogenic axis elongation)
H6PD, PGLS, PHGDH, UBL4A (pentose-phosphate shunt, oxidative branch; The branch of the pentose-phosphate shunt which involves the oxidation of glucose 6-P and produces ribulose 5-P, reduced NADP+ and carbon dioxide (CO2). (Gene Ontology, GO_0009051))
PARK7 (positive regulation of dopamine biosynthetic process; Any process that activates or increases the frequency, rate or extent of dopamine biosynthetic process. (Gene Ontology, GO_1903181))
PARK7 (positive regulation of L-dopa biosynthetic process; Any process that activates or increases the frequency, rate or extent of L-dopa biosynthetic process. (Gene Ontology, GO_1903197))
SLC25A15, SLC25A2, SLC25A29, SLC66A1, SLC7A3 (L-lysine transmembrane transport; The directed movement of L-lysine across a membrane. (Gene Ontology, GO_1903401))
METTL16, METTL4 (snRNA (adenine-N6)-methylation)
SLIT2 (positive regulation of negative chemotaxis; Any process that activates or increases the frequency, rate or extent of the directed movement of a motile cell or organism towards a lower concentration in a concentration gradient of a specific chemical. (Gene Ontology, GO_0050924))
AXIN2, HDAC10, HMGB1, PRKCG (regulation of mismatch repair; Any process that modulates the frequency, rate or extent of mismatch repair. (Gene Ontology, GO_0032423))
PARK7 (regulation of death-inducing signaling complex assembly; Any process that modulates the frequency, rate or extent of death-inducing signaling complex assembly. (Gene Ontology, GO_1903072))
SHTN1 (actin filament bundle retrograde transport)
CTNNB1, FZD9, LOC102724023 (regulation of mitotic cell cycle, embryonic; Any process that modulates the frequency, rate or extent of replication and segregation of genetic material in the embryo. (Gene Ontology, GO_0009794))
